Organism: Caenorhabditis elegans
Source: WormBase phenotype annotations

Genes whose perturbation gives this phenotype (5):
- wdr-60 (WD Repeat protein): (allele) WBPaper00062114
- H01G02.4 (BRCT domain-containing protein): (allele) WBPaper00054177
- dyf-18 (Protein kinase domain-containing protein): (allele) WBPaper00054177
- dyf-5 (Serine/threonine-protein kinase dyf-5): (allele) WBPaper00054177
- dyf-13: (allele) WBPaper00026666

Further genes annotated to more specific terms (8):
- dlk-1 (Mitogen-activated protein kinase kinase kinase dlk-1)
- osm-3 (Osmotic avoidance abnormal protein 3)
- par-1 (Serine/threonine-protein kinase par-1)
- ttll-11 (Tubulin polyglutamylase ttll-11)
- uev-3 (UBC core domain-containing protein;Ubiquitin-conjugating enzyme E2 )
- unc-18 (Acetylcholine regulator unc-18)
- unc-69 (Short coiled-coil protein;Short coiled-coil protein homolog)
- unc-76 (MitMem_reg domain-containing protein;UNC-76)

Phenotype: intraflagellar transport defective
Bidirectional movement of large protein complexes (mediated by motor proteins) along microtubules within a cilium or flagellum is disrupted.
Identifier: WBPhenotype:0000854
Parent terms: is a intraflagellar transport variant
Child terms with annotated genes: intraflagellar transport slow (4); anterograde transport defective (5)
